# microphthalmia, syndromic 11

Organism: Homo sapiens
Source: GenCC gene-disease validity submissions

Genes (1):
- VAX1 (ventral anterior homeobox 1): limited (autosomal recessive, Ambry Genetics); limited (autosomal recessive, Labcorp Genetics (formerly Invitae)) PMID:22095910 PMID:23463464; limited (autosomal recessive, G2P) PMID:22095910; limited (autosomal recessive, PanelApp Australia) PMID:22095910

Identifier: MONDO:0013734
